embryonal rhabdomyosarcoma
Caenorhabditis elegans, Alliance of Genome Resources disease annotations

A rhabdomyosarcoma wherein the mesenchymally-derived malignant cells resemble the primitive developing skeletal muscle of the embryo; it occurs most often in the head and neck area or in the genital or urinary organs.

Identifier: DOID:3246
Parent terms: is a rhabdomyosarcoma; is a embryonal carcinoma
Evidence codes: IEA electronic annotation

Associated genes (2):
- C53B4.3 (Major facilitator superfamily (MFS) profile domain-containing protein): implicated via orthology, IEA based on SLC67A1 (Hsa)
- dcr-1 (Death-promoting deoxyribonuclease): implicated via orthology, IEA based on DICER1 (Hsa)
